Organism: Saccharomyces cerevisiae S288C
Source: Saccharomyces Genome Database phenotype annotations

Genes whose perturbation gives this phenotype (2):
- PHO80 (Pho80p): null, classical genetics, YEPA PMID:8099891
- PHO85 (cyclin-dependent serine/threonine-protein kinase PHO85): null, classical genetics, YEPA PMID:8099891

Phenotype: fermentative growth: absent (acetate)
Parent terms: is a fermentative growth: absent
